Organism: Mus musculus
Source: Mouse Genome Informatics, Mammalian Phenotype annotations of single-gene genotypes

Genes whose perturbation gives this phenotype (1):
- Tgfa (transforming growth factor alpha): Tgfa<tm1Unc>/Tgfa<tm1Unc> PMID:8477445

Phenotype: eyelid hyperplasia
increase in the number of normal cells in normal arrangement in the eyeball, typically resulting in increased size
Identifier: MP:0013396
Synonyms: eye lid hyperplasia; hyperplastic eye lid; hyperplastic eyelid; hyperplastic eyelids
Parent terms: is a abnormal eyelid morphology
